Organism: Danio rerio
Source: FishEnrichr library GO Biological Process 2018
Set type: genes annotated to a Gene Ontology biological process

Genes (53):
acvr1l, ctnnb1, ctnnb2, dhx9, eaf1, ebf1a, ebf3a, ebf3b, egr1, egr3, egr4, fosl2, foxc1a, foxc1b, gdf6a, gdf6b, gper1, gtf2a2, junba, junbb, LOC100538333, LOC101885590, mbd1b, mbd3a, mbd3b,
nr0b1, nr1d4a, nr1d4b, paf1, phf10, pparg, rxrab, sltm, smyd2a, smyd2b, sox10, sox17, sox18, sp5a, sp5b, sp5l, sp8a, sp8b, suds3, tcf3a, tcf3b, tshz3a, tshz3b, vsx2, wt1a,
wt1b, zgc:123305, znf692

Gene list: im:7142702
